Disease: stiff skin syndrome
Species: Danio rerio
Database: Alliance of Genome Resources disease annotations
Description: A skin disease characterized by hard, thick skin, usually over the entire body, limiting joint mobility and causing flexion contractures that has material basis in heterozygous mutation in the FBN1 gene on chromosome 15q21.1.
Identifier: DOID:0111561
Synonyms: SSKS
Parent terms: is a autosomal dominant disease; is a syndrome; is a Contracture; is a Genetic Skin Diseases
Evidence codes: IEA electronic annotation

Associated genes (1):
- fbn1 (fibrillin 1): implicated via orthology, IEA based on FBN1 (Hsa)
